# NFE2L1

Organism: Homo sapiens
Source: miEAA, NPInter mature

microRNAs (91):
- hsa-miR-503-5p
- hsa-miR-183-3p
- hsa-miR-105-3p
- hsa-miR-10a-3p
- hsa-miR-1910-5p
- hsa-miR-381-3p
- hsa-miR-219a-2-3p
- hsa-miR-605-5p
- hsa-miR-32-3p
- hsa-miR-1285-3p
- hsa-miR-421
- hsa-miR-518a-3p
- hsa-miR-9-5p
- hsa-miR-513c-5p
- hsa-miR-935
- hsa-miR-449b-3p
- hsa-miR-185-3p
- hsa-miR-34c-3p
- hsa-miR-409-5p
- hsa-miR-214-3p
- hsa-miR-25-3p
- hsa-miR-4253
- hsa-miR-769-3p
- hsa-miR-4294
- hsa-miR-1251-5p
- hsa-miR-527
- hsa-miR-28-3p
- hsa-miR-765
- hsa-miR-18b-3p
- hsa-miR-323a-3p
- hsa-miR-1178-3p
- hsa-miR-513b-5p
- hsa-miR-324-3p
- hsa-miR-1257
- hsa-miR-665
- hsa-miR-363-3p
- hsa-miR-888-3p
- hsa-miR-4268
- hsa-miR-195-3p
- hsa-miR-124-3p
- hsa-miR-4260
- hsa-miR-3150a-3p
- hsa-miR-338-3p
- hsa-miR-1301-3p
- hsa-miR-924
- hsa-miR-22-3p
- hsa-miR-449c-3p
- hsa-miR-374b-3p
- hsa-miR-641
- hsa-miR-4269
- hsa-miR-3163
- hsa-miR-199a-5p
- hsa-miR-342-3p
- hsa-miR-766-3p
- hsa-miR-299-3p
- hsa-miR-15b-3p
- hsa-miR-646
- hsa-miR-297
- hsa-miR-1179
- hsa-miR-494-3p
- hsa-miR-577
- hsa-miR-92a-1-5p
- hsa-miR-10b-3p
- hsa-miR-590-3p
- hsa-miR-367-3p
- hsa-miR-1283
- hsa-miR-424-3p
- hsa-miR-34a-3p
- hsa-miR-34b-3p
- hsa-miR-198
- hsa-miR-4325
- hsa-miR-588
- hsa-miR-300
- hsa-miR-504-5p
- hsa-miR-377-3p
- hsa-miR-218-1-3p
- hsa-miR-370-3p
- hsa-miR-15a-3p
- hsa-miR-339-3p
- hsa-miR-3194-5p
- hsa-miR-154-3p
- hsa-miR-548c-3p
- hsa-miR-16-1-3p
- hsa-miR-4255
- hsa-miR-449a
- hsa-miR-513a-3p
- hsa-miR-497-3p
- hsa-miR-624-3p
- hsa-miR-4311
- hsa-miR-6838-5p
- hsa-miR-216b-5p
